SUMO polymer binding
Danio rerio, Gene Ontology annotations

Binding to a polymer of the small ubiquitin-like protein SUMO.

Identifier: GO:0032184
Synonyms: Smt3 polymer binding
Parent terms: is a SUMO binding
Aspect: molecular function
Evidence codes: IBA biological aspect of ancestor

Genes annotated directly (2):
- rnf111 (ring finger protein 111): enables, IBA
- simc1 (SUMO interacting motifs containing 1): enables, IBA
